GO term: nascent polypeptide-associated complex
Species: Arabidopsis thaliana
Database: Gene Ontology annotations
Description: A heterodimeric protein complex that can reversibly bind to ribosomes, and is located in direct proximity to newly synthesized polypeptide chains as they emerge from the ribosome.
Identifier: GO:0005854
Synonyms: NAC; NACA
Parent terms: is a protein-containing complex; part of cytoplasm
Aspect: cellular component
Evidence codes: IBA biological aspect of ancestor; IEA electronic annotation

Genes annotated directly (2):
- AT1G73230 (Nascent polypeptide-associated complex NAC): part of, IBA
- BTF3 (basic transcription factor 3): part of, IBA

Genes annotated directly: part of, IEA (5):
- AT3G12390 (Nascent polypeptide-associated complex (NAC), alpha subunit family protein)
- NACA2 (nascent polypeptide-associated complex subunit alpha-like protein 2)
- AT4G10480 (Nascent polypeptide-associated complex (NAC), alpha subunit family protein)
- NACA3 (nascent polypeptide-associated complex subunit alpha-like protein 3)
- NACA5 (nascent polypeptide-associated complex subunit alpha-like protein 5)
